Gene list: Shoot_tip
Species: Homo sapiens
Database: Enrichr library Jensen TISSUES
Set type: genes or proteins expressed in a tissue or cell type
Resource: http://tissues.jensenlab.org/

Genes (31):
ACSL5 AXIN2 AZIN2 DESI2 DNAJC22 GPSM2 GUSB H1-8 HBS1L KIN LBX1 LLGL1 LRBA MDN1 NAA15 NSA2 NTHL1 NUDC PEBP1 PRADC1 RPL35 SAMD5 SPEN SPRN STAC3
TCF20 TERF1 TNFRSF10B TRI-AAT5 TRPC4AP TXK
